# monocyte chemoattractant protein 1 (66-77) [Supplementary Concept]

Organism: Homo sapiens
Source: Harmonizome dataset dbGAP Gene-Trait Associations
Set type: trait
Association: gene-trait associations curated from genetic association studies
Measurement: genetic association by data aggregation from genome-wide association and other genetic association studies

trait belonging to MESH category other (Database of Genotypes and Phenotypes)

Genes (58):
DRGX, PRKAG2, MGAT1, FAM135B, LDLRAD3, ZFAT, WWC1, DDX20, PLXDC2, EYA2, SGCZ, COL4A3, SYT14, NRXN3, INKA2, CDHR3, AFAP1, OR2AI1P, FER, MAN2A1, PODXL, SRPK2, GLIPR1, LEMD3, DNM3,
TFDP1, BMERB1, ING3, PBX1, TMC1, MS4A14, DRC8, KIN, SMAD7, KRR1, RYR3, LNPK, DHRS12, UBASH3B, PTPRD, LVRN, ITGB8, APBB1IP, ATP4B, COL4A1, COL23A1, SORL1, PRR5-ARHGAP8, ARHGAP8, CCR3,
C5orf63, COL19A1, ERBB4, CXCR6, FYCO1, TMTC1, LUZP2, REG1CP
